# PE(20:2(11Z,14Z)/20:3(8Z,11Z,14Z))

Organism: Homo sapiens
Source: Harmonizome dataset HMDB Metabolites of Enzymes
Set type: metabolite
Association: protein-metabolite associations by manual literature curation
Measurement: association by literature curation

Genes (42):
- ABHD4 (abhydrolase domain containing 4, N-acyl phospholipase B)
- ATP10A (ATPase phospholipid transporting 10A (putative))
- ATP10B (ATPase phospholipid transporting 10B (putative))
- ATP10D (ATPase phospholipid transporting 10D (putative))
- ATP11A (ATPase phospholipid transporting 11A)
- ATP11B (ATPase phospholipid transporting 11B (putative))
- ATP11C (ATPase phospholipid transporting 11C (ATP11C blood group))
- ATP8A1 (ATPase phospholipid transporting 8A1)
- ATP8A2 (ATPase phospholipid transporting 8A2)
- ATP8B1 (ATPase phospholipid transporting 8B1)
- ATP8B2 (ATPase phospholipid transporting 8B2)
- ATP8B3 (ATPase phospholipid transporting 8B3)
- ATP8B4 (ATPase phospholipid transporting 8B4 (putative))
- ATP9A (ATPase phospholipid transporting 9A)
- CEPT1 (choline/ethanolamine phosphotransferase 1)
- NAPEPLD (N-acyl phosphatidylethanolamine phospholipase D)
- PEBP1 (phosphatidylethanolamine binding protein 1)
- PEBP4 (phosphatidylethanolamine binding protein 4)
- PEMT (phosphatidylethanolamine N-methyltransferase)
- PISD (phosphatidylserine decarboxylase)
- PLA2G10 (phospholipase A2 group X)
- PLA2G12B (phospholipase A2 group XIIB)
- PLA2G1B (phospholipase A2 group IB)
- PLA2G2D (phospholipase A2 group IID)
- PLA2G2E (phospholipase A2 group IIE)
- PLA2G2F (phospholipase A2 group IIF)
- PLA2G3 (phospholipase A2 group III)
- PLA2G4A (phospholipase A2 group IVA)
- PLA2G4B (phospholipase A2 group IVB)
- PLA2G5 (phospholipase A2 group V)
- PLA2G6 (phospholipase A2 group VI)
- PLD1 (phospholipase D1)
- PLD2 (phospholipase D2)
- PLD3 (phospholipase D family member 3)
- PLD4 (phospholipase D family member 4)
- PLSCR1 (phospholipid scramblase 1)
- PLSCR2 (phospholipid scramblase 2)
- PLSCR3 (phospholipid scramblase 3)
- PLSCR4 (phospholipid scramblase 4)
- PLSCR5 (phospholipid scramblase family member 5)
- PLTP (phospholipid transfer protein)
- SELENOI (selenoprotein I)

Link: http://www.hmdb.ca/metabolites/HMDB09299
